# abnormal T cell subpopulation ratio

Organism: Mus musculus
Source: Mouse Genome Informatics, Mammalian Phenotype annotations of single-gene genotypes

deviation from the standard ratios of T cell subpopulations (e.g. double positive to single positive ratio) compared to control samples

Genes whose perturbation gives this phenotype (35):
- Patz1 (POZ (BTB) and AT hook containing zinc finger 1): Patz1<tm1.1Welm>/Patz1<tm1.1Welm> PMID:20383150
- Ccr9 (C-C motif chemokine receptor 9): Ccr9<tm1.1Mal>/Ccr9<tm1.1Mal> PMID:17548595
- Ccl25 (C-C motif chemokine ligand 25): Ccl25<tm1.1Mal>/Ccl25<tm1.1Mal> PMID:17548595
- Tcra (T cell receptor alpha chain): Tcra<Ln1Ogu>/Tcra<+> PMID:17785826
- Grk6 (G protein-coupled receptor kinase 6): Grk6<tm1.1Mca>/Grk6<tm1.1Mca> PMID:23443560
- Ptpn2 (protein tyrosine phosphatase, non-receptor type 2): Ptpn2<tm1Mtr>/Ptpn2<tm1Mtr> PMID:22590589; Ptpn2<tm2.1Ttig>/Ptpn2<tm2.1Ttig> PMID:22590589
- Siglec1 (sialic acid binding Ig-like lectin 1, sialoadhesin): Siglec1<tm1Croc>/Siglec1<tm1Croc> PMID:16449664
- Spi1 (Spi-1 proto-oncogene): Spi1<tm1.3Dgt>/Spi1<tm1.3Dgt> PMID:16311598
- Tcf3 (transcription factor 3): Tcf3<tm1Cmu>/Tcf3<tm1Cmu> PMID:8001125
- Il7 (interleukin 7): Il7<hlb368>/Il7<hlb368> PMID:17179092
- Foxp3 (forkhead box P3): Foxp3<tm3Tch>/Y PMID:17273171
- E2f2 (E2F transcription factor 2): E2f2<tm1Zubi>/E2f2<tm1Zubi> PMID:11754817
- Zeb1 (zinc finger E-box binding homeobox 1): Zeb1<tm1Yhi>/Zeb1<tm1Yhi> PMID:9126927
- Lcp2 (lymphocyte cytosolic protein 2): Lcp2<tm3Gak>/Lcp2<tm3Gak> PMID:18342008; Lcp2<tm4Gak>/Lcp2<tm4Gak> PMID:18342008; Lcp2<tm1.1Wz>/Lcp2<tm1.1Wz> PMID:19401562
- Cd8a (CD8 subunit alpha): Cd8a<tm1Asin>/Cd8a<tm1Mak> PMID:17082573
- Ptpn22 (protein tyrosine phosphatase, non-receptor type 22 (lymphoid)): Ptpn22<tm2Achn>/Ptpn22<tm2Achn> PMID:19299707
- Ptprc (protein tyrosine phosphatase receptor type C): Ptprc<tm1Weis>/Ptprc<tm1Weis> PMID:19299707; Ptprc<tm1Mak>/Ptprc<tm1Mak> PMID:8334701
- Itgad (integrin, alpha D): Itgad<tm1Bll>/Itgad<tm1Bll> PMID:15210787
- Zap70 (zeta-chain (TCR) associated protein kinase): Zap70<mrtle>/Zap70<mrtle>
- Lck (lck proto-oncogene, Src family tyrosine kinase): Lck<m3Btlr>/Lck<m3Btlr>
- Bmal1 (basic helix-loop-helix ARNT like 1): Bmal1<tm1Bra>/Bmal1<tm1Bra> PMID:16925591
- Itgam (integrin alpha M): Itgam<tm1Bll>/Itgam<tm1Bll> PMID:15210787
- Tnf (tumor necrosis factor): Tnf<tm2Gkl>/Tnf<+> PMID:18439426
- Jak3 (Janus kinase 3): Jak3<bfy>/Jak3<bfy>; Jak3<m1Btlr>/Jak3<m1Btlr>; Jak3<m3Btlr>/Jak3<m3Btlr>
- Zscan10 (zinc finger and SCAN domain containing 10): Zscan10<Gt(285B6)1.1Cmhd>/Zscan10<Gt(285B6)1.1Cmhd> PMID:25111779
- Tsc22d3 (TSC22 domain family, member 3): Tsc22d3<tm1.2Efmd>/Y PMID:23335223
- Cd8b1 (CD8 subunit beta 1): Cd8b1<tm1Wpfl>/Cd8b1<tm1Wpfl> PMID:8064243; Cd8b1<tm1Litt>/Cd8b1<tm1Litt> PMID:9647223
- Lat (linker for activation of T cells): Lat<tm1.1Mal>/Lat<tm1.1Mal> PMID:12065839
- Nfkb2 (nuclear factor of kappa light polypeptide gene enhancer in B cells 2, p49/p100): Nfkb2<tm1Brv>/Nfkb2<tm1Brv> PMID:9314550
- Agtpbp1 (ATP/GTP binding protein 1): Agtpbp1<atms>/Agtpbp1<atms> PMID:12787314
- Runx1 (runt related transcription factor 1): Runx1<tm1Toku>/Runx1<tm1Toku> PMID:14504086; Runx1<tm2(Runx1)Toku>/Runx1<tm2(Runx1)Toku> PMID:14504086
- Il7r (interleukin 7 receptor): Il7r<tm1Iku>/Il7r<tm1Iku> PMID:8692964
- Trim30a (tripartite motif-containing 30A): Trim30a<tm1Yjk>/Trim30a<tm1Yjk> PMID:24756037
- Tnfsf14 (tumor necrosis factor (ligand) superfamily, member 14): Tnfsf14<tm1Kpf>/Tnfsf14<tm1Kpf> PMID:12070288
- Ciita (class II transactivator): Ciita<tm1Jpyt>/Ciita<tm1Jpyt> PMID:10452977

Identifier: MP:0003944
Parent terms: is a abnormal T cell number; is a abnormal T cell compartment
